Gene list: ESS1
Species: Homo sapiens
Database: Harmonizome dataset CCLE Cell Line Gene CNV Profiles
Description: disease: sarcoma-stromal (Cell Line Ontology, CLO_0002954)
Set type: cell line
Association: gene-cell line associations by copy number variation of gene across cell lines
Measurement: copy number variation by microarray

High copy number (7):
- FAM25A (family with sequence similarity 25 member A)
- AGAP11 (ArfGAP with GTPase domain, ankyrin repeat and PH domain 11)
- XIRP2 (xin actin binding repeat containing 2)
- HCG4B (HLA complex group 4B)
- GOLGA8T (golgin A8 family member T)
- HLA-H (major histocompatibility complex, class I, H (pseudogene))
- SLC9A9 (solute carrier family 9 member A9)

Low copy number (47):
TULP4, RAB3IP, SCFD2, ARFRP1, SPATA31C1, UBXN2A, SERINC5, MYH8, OPN5, FAM157A, SESTD1, SIGLEC14, SNX29P1, ADAM12, KCTD8, LOC728554, SHISAL1, MIR3692, MYCT1, FBXO5, MTRF1L, VIP, DCPH1, RMND1, ZBTB2,
MIR4466, AKAP12, TMEM242, NOX3, RGS17, CLDN20, TFB1M, IYD, SERAC1, MAS1, ULBP3, RAET1G, RAET1K, RAET1E, ULBP2, ULBP1, LRP11, GTF2H5, NUP43, RAET1L, LOC100128176, LOC729603
